phospholipid metabolic process (GO:0006644)
Drosophila melanogaster, FlyEnrichr library GO Biological Process 2018

Set type: genes annotated to a Gene Ontology biological process

Genes (22):
CG11437 LPCAT Agpat3 Taz CG14034 norpA wun2 CG7365 CG11029 ry Agpat4 CG12746 Fitm sws Gnpat CG11426 wun nSMase laza mino CG11425 CG11438
